HOMEZ (homeobox and leucine zipper encoding)
Homo sapiens, ChEA3 tissue library, innate immunity

Content: genes co-expressed with the factor in samples of this tissue

Co-expressed genes (300):
NECAP2 MVP PI4K2A HPS6 MGAT1 GRINA MAP3K11 DPP9 MYO1C PGAP6 CPT2 SLC15A3 KDM8 SNX11 PHETA2 TOR4A GUCD1 CHFR UBE2F TSC22D4 CYTH1 ILRUN WBP2 MGLL PPP1R3D
TMEM102 ARHGAP22 ATP6V0E1 EHD4 TMEM127 EMC3 ZDHHC18 CCNQ LGALS9 CTSZ NUDT18 GMIP PLD2 RNF31 TBC1D8 WIPF1 CENPBD1P PCNX3 B3GALT4 NEU3 NPLOC4 UBE2Z SIRPA ESRRA ZDHHC5
ARPC4 C6orf47 ZBTB45 MOGS SMARCD2 WDR1 ANXA11 CPTP ACTR1A VPS18 FADD AMBRA1 RASSF4 SLC8B1 LSR CC2D1B MR1 VAC14 ACADS CAPNS1 KIAA2013 CNOT11 MREG ARHGAP10 F11R
MFSD12 PHF23 TXNDC11 CD86 EHBP1L1 RELB NRBP1 NRP2 GPX4 CCM2 BCL2L1 HLA-A LRP10 NELFB GTF2E2 IKBKG ARSB L3MBTL4 ZFYVE26 H6PD PRR13 LCP1 FLII PYM1 RAB43
HLA-B GBA1 ATG4A ATOSB NUB1 STAT6 STXBP2 INF2 OSTF1 ACOT9 IPO13 HMG20B GAK PLIN3 GNB2 RNPEPL1 SLC71A2 SNX33 TAPBP RALY UNC13D MED25 RAB35 LMF2 JADE2
TLE5 TPRN CTNS NAPA APEX2 EMILIN2 AGPAT3 CD59 C8orf82 PLCB3 IL4I1 ARHGEF2 DCAF15 PTPA CFL1 ORAI1 PEX14 MMP25 PITPNA MYO1G RHOF RRP36 BMAL2 EHHADH NAA60
RFTN1 CFLAR TMEM203 TXN DNAJB12 TMEM250 SSH3 LARP4B MYPOP TTYH2 DENND1B SERTAD3 HPS1 HYAL3 SCAF1 FTH1 EDEM1 DHRS11 SLC52A2 UNC93B1 ZNF600 IRF5 ADPGK PSEN2 ZBTB22
CBR1 HTATIP2 ABCD1 HDAC11 NACC1 CHTF8 EML3 GRK3 CSF2RA SZRD1 KCNK13 CORO1B TMBIM1 M6PR NTAN1 AVEN VMA12 HLA-C DRAP1 CLCN7 SLC4A2 ZNF646 HDAC10 IL13RA1 ISY1-RAB43
BIRC3 ITPK1 OTUD5 PFN1 SERF2 RNASEK PCYT1A SPI1 CCL22 NRBF2 MPDU1 TPRG1L PPFIBP2 SLC10A3 VOPP1 KCTD21 WDR33 TMUB1 PITPNM1 ARAF TANK MROH1 KEAP1 MST1R PRKCD
ARL6IP5 AIFM2 ATP6V1H TRPC4AP LTBR BST2 C14orf119 ARPC5 SYNGR2 NMRK1 NIBAN1 OGDH SMCR8 PARP12 AP5B1 IL4R ZNF710 PDXK NEU1 IMPDH1 LAMP3 TMEM164 CYSTM1 ZFYVE19 RNPEP
UBE2Q1 SLC43A2 HMGXB3 GET3 MEPCE FBXL6 ZNF707 MAP3K6 KDM2B LYG1 GALNS ARRB2 SLC37A1 TEDC1 ETV6 CHPF2 TMSB10 DAPK1 ZDHHC7 ZSWIM3 MYL12A SMPD2 CHKB ST3GAL5 SPINT1
TNFRSF14 C11orf68 MAN2B1 TALDO1 BAX CASP7 EOLA2 PGP LGALS1 SRGN CARD6 ZBED10P FBXW5 LSP1 ATP13A1 CREBL2 HSF1 PVR CYREN CAST SLC49A3 PPDPF EGLN2 C8orf58 PTGES2
